Organism: Homo sapiens
Source: Harmonizome dataset GeneSigDB Published Gene Signatures
Set type: PubMedID
Association: gene-PubMedID associations by PubMedID of publication reporting gene signature
Measurement: association by data aggregation

Genes (524):
LDHB, HNRNPA2B1, ART3, CA8, MYC, CDO1, TMEM165, SPRED2, ATP11A, SLAIN1, ATM, STARD10, PDLIM3, RELA, SH3BGR, BCAT2, FZD4, CNDP2, CTNND2, SH3GLB1, METAP1, TXK, TSPAN4, FOXF2, DLX4,
ERMP1, CA2, DLX5, FAM216A, CALB1, BEX1, CP, PDK3, ENAH, RBM42, ENPP1, RELN, CIDEC, HMGA2, CEBPD, LUM, MEST, MSRB1, SPINK1, CPEB2, CFTR, PLAC8, RPL13A, HDC, RNF149,
GAP43, EIF5B, PITPNB, ATF6B, ID3, NABP1, SPSB1, AEBP1, NUPR1, CNOT6L, ATP1B1, ANGPTL2, LMO4, EIF1, FBLN1, TBX3, SMPDL3A, TTC14, CDC42EP4, HNRNPC, SLC25A1, SPINT1, OVGP1, INCA1, CXCR4,
ADIPOQ, IFNGR1, PKHD1, CAPN6, PIK3R1, PRXL2A, GFRA2, NACC2, ATP6V1B2, ELF5, ACTC1, ELAVL4, SQLE, ACTA1, APMAP, COL3A1, TGIF1, F3, HOXA11, GDPD3, PCP4L1, NAA10, GADD45B, EDEM1, SLC16A1,
TNNI2, ACOT7, GJB2, PTGR1, HSP90B1, CFI, EPHX2, CCNB1, RASA3, TIAM1, MYD88, BHLHE40, MTCP1, CEBPB, IGF1R, SULT1D1P, CTSF, JADE1, CLDN1, DSC2, ALOX12P2, TKT, MARK2, IDI1, MYCN,
IVNS1ABP, IFIT1, PLA2G10, PDZK1IP1, LOC100129361, FCGBP, KCTD12, ING1, PIGR, KDELR3, TIMP3, CADM1, ID4, ZC3H11A, GALM, APOE, NIPBL, SERPINA1, DSP, LIPE, ASIC2, NME1, LSP1, DNM1, FMO1,
NFIC, CLVS1, MKNK2, ILF2, BGN, ACAD9, HELLS, DSG2, NNAT, TNNT2, ABCA1, RFFL, SNRK, CMIP, MED24, NCAM1, PKDCC, BNIP3, RBBP6, ACKR3, EMP3, RERE, SERPINE2, NET1, ATP1B3,
CD14, NTF3, BCL2L11, ARL4C, C16orf89, SBDS, PERP, ANK1, FUT9, MME, ANXA1, ABRACL, DNAJB2, SLC25A19, GDF10, CKS2, IGF1, TNFRSF19, GLRB, AREG, THY1, SEMA7A, MPDZ, ARF6, DES,
TNC, BEX4, SCARB1, FASN, CNN3, CAT, OSMR, CDC50B, SCX, HLA-DRB5, MBD1, FOLH1, ST6GALNAC5, EPHX1, ITM2A, RASSF1, LGALS1, RALGPS2, FEN1, TARDBP, C3, FCRLA, RCN1, ELL2, TWIST2,
NFKBIA, AMPD3, ALDOC, PDPN, NDRG1, HNRNPUL2, ID1, CDH16, PAXBP1, PTCH2, INHBB, ACOD1, GAS5, COL5A2, HLA-E, NGRN, FEZ1, KLF10, EPCAM, RWDD4, PSAT1, GABARAPL1, COL6A2, RGCC, BASP1,
MYO1D, CRABP2, SNCG, NRP1, HNRNPH1, EIF5, FNDC1, SELENOP, PIGA, IFI16, PCK1, ITPR1, QKI, LBP, CLCN5, COL18A1, COL1A2, CHCHD10, MCM3, PDIA6, ETS1, PBX3, GPD1, COXFA4, NR3C1,
ISLR, PAPSS2, CTSC, SERPINH1, S100A10, CTSD, PCP4, PPM1B, PTGS1, SIX4, MYB, ELOVL6, ODF2, SCD, UGCG, NHEJ1, VPS52, ZMYM6, ALDH1A1, PTGER3, SLC2A3, PTPRJ, TPP2, SLC1A5, APLP2,
MTHFR, STAT6, CKB, LOX, INMT, CYP2E1, PPARG, COL1A1, SEMA5A, CYP2F1, BCL2, ACSL4, WDR77, CFD, LGR5, NEDD9, SUB1, SIDT2, PTBP3, TST, LIFR, CRYBG1, HP, NOCT, ALDH1A3,
POLR2E, PTH1R, PDLIM7, PRSS23, NUCB2, CLIP4, TFPI, CLCA3P, TK2, LIMS1, FGF1, NDUFB6, GLUL, MMP11, ASL, COL9A1, PEX11A, AKAP8, CLDN3, CYTIP, RIPOR2, LRP2, LEPR, RBP1, PLIN4,
NR1D2, EFNB2, HMGA1, APCDD1, CD44, MYH11, SC5D, SERPINB1, GRINA, C1QTNF3, LPIN1, SCN7A, XDH, CLU, SAT1, SERPINA3, BACC1, POSTN, S100A6, EED, CD8B, PCMT1, SLC39A4, BLNK, FST,
CUL1, SPARC, ALDH1A2, GHR, CYP4B1, B3GNT1, NPR3, CALCA, CYP4A11, CUEDC1, ADAMDEC1, PDXK, FAM107B, DGAT1, H1-2, MAP3K1, TNS2, MCM7, CLEC3B, LHX5, MR1, EFNA1, ETNK1, ORM1, PPP1R17,
PLA2G7, MAPRE1, MIEN1, LTF, TPM4, WFDC2, CA3, F2R, RAB11FIP5, PYGM, ANPEP, ABCC9, MUC3A, OTUD4, PPP2R5A, TXNIP, ENPEP, TSPAN8, XPNPEP1, RBP4, CX3CL1, PDK4, KCNQ1, NR1H3, CD55,
GATM, GNA14, NBL1, ME1, CAPN5, NPL, S100G, HNRNPL, LPL, PTPRC, PDGFRB, SEC23B, CD1D, ADH5, GSTO1, PTP4A1, MID1IP1, PCLAF, HIF1A, NUSAP1, ZNF787, CCN1, ENPP2, COX20, KRT19,
PDGFA, FRAT2, HOXA10, NFE2L1, MYCL, RETN, SLC51A, LAMB3, TGFBI, IL13RA2, THRSP, LRRN1, SLC23A1, GSTM2, MECP2, TACSTD2, NCOR2, MCM5, PLTP, MGLL, GSTA3, CLDN5, ACSL1, PROM1, COL15A1,
PFKFB3, VAMP4, GLCE, DPT, CCND1, KRT7, CAB39, RAMP1, MACIR, ZRSR2P1, CES1, KCND2, CCL21, TNFAIP6, C9orf72, NDE1, ST6GAL1, CRABP1, SLC3A2, PRNP, FGFR2, PARM1, CXCL12, UBP1, DUSP6,
ACTR1A, IGFBP5, F5, POU6F1, AMY2A, CXCL14, LDLR, CCN2, MDK, CDC42SE2, HOPX, CD74, RHPN2, SLC44A2, COLQ, P2RX4, DUSP1, MSX2, MTDH, ORM2, NDP, EPRS1, CLCN1, ACSS1

Gene list: 15845616-SuppTable3
Study: PMID:15845616
Link: http://genesigdb.org/genesigdb/signaturedetail.jsp?signatureId=15845616-SuppTable3
